Compounds and their targets, DrugCentral
Organism: Candida glabrata

ibrexafungerp: 1,3-Beta-D-glucan-UDP glucosyltransferase (FKS1; inhibitor; mechanism of action; pIC50 7.83; enzyme)
